Organism: Homo sapiens
Source: Alliance of Genome Resources disease annotations
Evidence codes: IAGP association of genotype and phenotype

Associated genes (1):
- PSMB10 (proteasome 20S subunit beta 10): implicated, IAGP

Disease: proteosome-associated autoinflammatory syndrome 5
A proteasome-associated autoinflammatory syndrome that is characterized by recurrent, polymorphic disseminated cutaneous rash with annular lesions, non-specific lymphocytic infiltration, fever, failure to thrive, persistent hepatosplenomegaly, emaciated face, long slender fingers, levated acute-phase reactants and microcytic anemia and that has material basis in homozygous mutation in the PSMB10 gene on chromosome 16q22.
Identifier: DOID:0060919
Synonyms: PRAAS5; PROTEASOME-ASSOCIATED AUTOINFLAMMATORY SYNDROME 5
Parent terms: is a autosomal recessive disease; is a proteasome-associated autoinflammatory syndrome
